APBA3 (Homo sapiens): relations recorded in curated interaction databases

APBA3 interacts with ACSM1 (IntAct/BioGRID) [PMID 28514442, 33961781]; APLP2 (IntAct/BioGRID) [PMID 26948053, 28514442, 33961781]; APP (BIND/IntAct/BioGRID/HPRD) [PMID 10049767, 12196555, 28514442, 32814053, 33961781]; ARF3 (BioGRID) [PMID 12842896]; ARF4 (BioGRID) [PMID 12842896]; ARHGEF5 (BioGRID) [PMID 33961781]; AZI2 (IntAct/BioGRID) [PMID 21903422, 28514442, 33961781]; BCR (IntAct/HPRD) [PMID 15494376]; CBR1 (IntAct/BioGRID) [PMID 26496610]; CCNA2 (BioGRID) [PMID 33961781]; CDA (IntAct/BioGRID) [PMID 28514442, 33961781]; CDC42BPB (BioGRID) [PMID 33961781]; CLSTN1 (IntAct/BioGRID) [PMID 28514442, 33961781]; CLSTN2 (BioGRID) [PMID 33961781]; CLSTN3 (BioGRID) [PMID 33961781]; COP1 (BioGRID) [PMID 33961781]; CPEB1 (IntAct/BioGRID) [PMID 28514442, 33961781]; CTR9 (IntAct/BioGRID) [PMID 28514442, 33961781]; DDX19B (BioGRID) [PMID 33961781]; DUSP11 (IntAct/BioGRID) [PMID 28514442, 33961781]; EGFR (IntAct/BioGRID) [PMID 16273093]; EGLN3 (IntAct/BioGRID) [PMID 26972000]; ELF3 (IntAct) [PMID 26948053]; ESRP2 (BioGRID) [PMID 33961781]; FARSB (IntAct/BioGRID) [PMID 28514442, 33961781].
APBA3 interacts with GFER (IntAct/BioGRID) [PMID 28514442, 33961781]; HIF1AN (IntAct/BioGRID) [PMID 19726677, 24867948, 26948053, 26972000, 28514442, 29426014 and 1 more]; HSD17B1 (IntAct) [PMID 26948053]; IL13RA1 (IntAct/BioGRID) [PMID 28514442, 33961781]; IQGAP3 (BioGRID) [PMID 33961781]; MAP2K2 (BioGRID) [PMID 33961781]; MAX (BIND) [PMID 12808131]; MTNAP1 (IntAct/BioGRID) [PMID 28514442]; MYC (BIND) [PMID 12808131]; NECAB3 (IntAct/BioGRID) [PMID 26948053, 28514442, 33961781]; NFX1 (IntAct/BioGRID) [PMID 28514442, 33961781]; PDHA2 (IntAct/BioGRID) [PMID 28514442, 33961781]; PIP4K2C (IntAct/BioGRID) [PMID 28514442, 33961781]; PKN3 (IntAct/BioGRID) [PMID 28514442, 33961781]; PKP4 (IntAct/BioGRID) [PMID 28514442, 33961781]; PSEN2 (BioGRID) [PMID 12196555]; RAPGEF6 (IntAct/BioGRID) [PMID 28514442, 33961781]; RICTOR (BioGRID) [PMID 33961781]; RTF2 (IntAct/BioGRID) [PMID 28514442]; SBF1 (BioGRID) [PMID 33961781]; SCAF11 (IntAct/BioGRID) [PMID 28514442, 33961781]; SCAI (IntAct/BioGRID) [PMID 28514442, 33961781]; SCLY (BioGRID) [PMID 33961781]; SLC22A16 (IntAct/BioGRID) [PMID 28514442, 33961781]; SLC31A1 (BioGRID) [PMID 33961781].
APBA3 interacts with SOX13 (IntAct) [PMID 26948053]; SOX17 (IntAct) [PMID 26948053]; STN1 (BioGRID) [PMID 33961781]; TAMM41 (IntAct/BioGRID) [PMID 28514442, 33961781]; TANK (IntAct/BioGRID) [PMID 21903422]; TBK1 (IntAct/BioGRID) [PMID 26186194, 28514442, 33961781]; TBKBP1 (IntAct/BioGRID) [PMID 21903422]; TCAF1 (BioGRID) [PMID 33961781]; TJAP1 (IntAct/BioGRID) [PMID 28514442, 33961781]; TMEM201 (BioGRID) [PMID 33961781]; TNRC6B (BioGRID) [PMID 24778252]; UBB (BioGRID) [PMID 26186194]; WDTC1 (BioGRID) [PMID 33961781]; XPO1 (BioGRID) [PMID 26673895]; ZBTB44 (IntAct) [PMID 26948053]; ZKSCAN1 (IntAct/BioGRID) [PMID 28514442, 33961781]; ZNF143 (IntAct) [PMID 26948053].